Organism: Drosophila melanogaster
Source: FlyBase phenotype annotations (phenotypic class, or the anatomical structure affected)

Genes whose perturbation gives this phenotype (1):
- zip (zipper): zip<1> (ventral) PMID:14522878

Phenotype: metameric furrow
Furrow that forms between segments during embryonic stage 11 and persists to the larval stage (Campos-Ortega and Hartenstein, 1985).
Identifier: FBbt:00000101
Synonyms: segmental groove
Parent terms: is a epithelial furrow
